Module: CORO1A-DEF6 network (II) (M32.4)
Species: Homo sapiens
Database: Blood transcription modules (Li and others, 2014)

Genes (15):
ABHD17A, ACAP1, BRD2, CNOT3, CORO1A, DEF6, DGKZ, GNB2, H1-10, HGS, MAZ, NR1H2, NRBP1, SH2B1, UBE2M
